Organism: Canis lupus familiaris
Source: Gene Ontology annotations
Aspect: biological process
Evidence codes: IEA electronic annotation

Genes annotated directly (1):
- GDA: involved in, IEA

Further genes annotated to more specific terms (4):
A0A8I3NBQ2 HPRT1 URAD XDH

GO term: guanine metabolic process
The chemical reactions and pathways involving guanine, 2-amino-6-hydroxypurine, a purine that is one of the five main bases found in nucleic acids and a component of a number of phosphorylated guanosine derivatives whose metabolic or regulatory functions are important.
Identifier: GO:0046098
Synonyms: guanine metabolism
Parent terms: is a purine nucleobase metabolic process
Child terms with annotated genes: guanine catabolic process (3); guanine biosynthetic process (2)
